Phyllotis darwinii: curated Gene Ontology annotations
Source: UniProt-GOA
Evidence codes: ISS sequence or structural similarity

mitochondrial electron transport, NADH to ubiquinone (biological process, GO:0006120)
- MT-ND3 (NADH-ubiquinone oxidoreductase chain 3): involved in, ISS

mitochondrial inner membrane (cellular component, GO:0005743)
- MT-ND3: located in, ISS

NADH dehydrogenase (ubiquinone) activity (molecular function, GO:0008137)
- MT-ND3: enables, ISS
